# Lnpep

Organism: Mus musculus
Source: miEAA, NPInter mature

microRNAs (43):
mmu-miR-125a-3p mmu-miR-125b-2-3p mmu-miR-128-3p mmu-miR-130a-3p mmu-miR-130b-3p mmu-miR-130c mmu-miR-132-3p mmu-miR-139-3p mmu-miR-141-3p mmu-miR-148a-3p mmu-miR-148b-3p mmu-miR-152-3p mmu-miR-15a-3p mmu-miR-15b-3p mmu-miR-16-1-3p mmu-miR-186-3p mmu-miR-1906 mmu-miR-1907 mmu-miR-195a-5p mmu-miR-195b mmu-miR-19a-3p mmu-miR-19b-3p mmu-miR-200a-3p mmu-miR-212-3p mmu-miR-214-3p
mmu-miR-296-3p mmu-miR-301a-3p mmu-miR-301b-3p mmu-miR-322-3p mmu-miR-328-3p mmu-miR-351-5p mmu-miR-450a-5p mmu-miR-497a-5p mmu-miR-6341 mmu-miR-6342 mmu-miR-6353 mmu-miR-6389 mmu-miR-6419 mmu-miR-702-3p mmu-miR-708-3p mmu-miR-721 mmu-miR-761 mmu-miR-764-3p
